Acute Gvh Disease
Homo sapiens, Harmonizome dataset DisGeNET Gene-Disease Associations

Link: https://www.disgenet.org/browser/0/1/0/C0856825
Set type: disease
Association: gene-disease associations curated from genetic association studies
Measurement: genetic association by data aggregation from genome-wide association and other genetic association studies

Genes (253):
IL17A, HIF1A, METTL8, KAT5, GABPA, HLA-A, HLA-E, CRAMP1, DHFR, C3AR1, HLA-DPB1, KLRC4-KLRK1, GZMB, TNFRSF1A, TNFRSF1B, PTAFR, P2RX4, RPSA, IL10, HLA-DQB1, SUFU, GJB2, KIR2DS2, TNFRSF8, CASP1,
KIR2DS4, STAT3, GAS6, HLA-DRB3, IL1RN, NLGN4Y, DAAM2, HMGB1, STK11, TNF, TNFRSF14, PI3, IFNA1, GLCCI1, IL27RA, TLR5, HLA-DPA1, MADCAM1, IL23R, CXCL10, HCST, SCT, P2RY1, NCAM1, KIR2DS1,
CXCL13, TSHZ1, CD274, CD276, FANCD2, SELL, THBD, REG3A, TLR10, IDO1, IL17RA, HSPA4, RABEPK, TAPBP, MAP3K7, KIR2DL1, IL6, HLA-G, HLA-C, FLT3, CD52, BPI, HLA-B, VEGFA, P2RX7,
VDR, TGFB1, ARHGEF2, TP63, SLC25A37, PPP1R2C, CD83, IL2RA, KIR3DS1, DOCK11, KLRK1, TRPM7, VSIR, IL2, NDUFS7, IL18, FCRL3, TP53, VCAM1, BMS1, CD40, MYD88, SMAD3, RBM45, ANGPT2,
CXCL9, IMPDH1, MBL2, VTCN1, IL7R, PUM3, CRP, SIRT1, CTLA4, IFNG, ATN1, AURKA, IFNA13, PLG, CYLD, TBCE, CAV1, ITGB1, MSC, MAPK1, APC, P2RX3, ITGA2B, IL18RAP, EBNA1BP2,
UGT2B17, OAT, TIPRL, IL9, UTS2R, TLR4, TNFAIP8, CCR5, ARHGEF7, NFKB1, ATM, DHX15, FBXO3, CSF2, SLC19A1, ITGA2, KIR3DL2, FOXP3, TNFSF13B, DEFA5, AREG, B3GAT1, LANCL1, MICA, COMMD3-BMI1,
PTPN22, EGF, C5AR1, ISG20, HSPA1L, KRT15, IL10RB, NLRP3, TNMD, LAMC2, CSF3, KMT2A, MTHFR, LTA, INPP5D, FST, HSPA1B, SMUG1, ABO, HMOX1, P2RY2, BCL6, INSR, NQO1, FLT4,
TLR7, P2RX5, FUT1, IL17RC, CD38, VIM, NFE2L2, TIGIT, EGFR, IL22, IL7, ALB, CXCL8, CLEC7A, IL1B, NOD2, QPCT, CHI3L1, PTX3, JAK2, UTY, HSP90B1, VWF, BMI1, PSMD7,
PAFAH1B1, ASCC1, TLR9, NR3C1, TLR1, VPS51, CD28, P2RX1, IL33, PECAM1, CXCR3, SERPINF2, HGF, ITGB7, IL4R, PSG1, BCHE, ITFG1, KIR3DL1, AHR, FANCB, CD19, TLR6, SMPD1, ICAM1,
MASP2, ANGPT1, FUT2, IL1A, PC, CCL5, NRM, ARMH1, SERPINE1, S1PR1, TNFSF14, CD34, ARHGAP45, NDUFS3, CD14, ACACA, IL4, CCR7, MBTPS1, HPSE, P2RX2, TYMS, HLA-DRB1, IL32, GEM,
C3, MPO, P2RX6
